Gene list: LIMK2 human kinase ARCHS4 coexpression
Species: Homo sapiens
Database: Enrichr library ARCHS4 Kinases Coexp
Set type: genes whose expression correlates most with the named gene across public RNA-seq samples
Resource: http://amp.pharm.mssm.edu/archs4

Genes (299):
ABCA7, ABTB1, AC018755.18, ACSL1, ADAM8, ADGRE1, ADGRE2, ADGRE3, ADGRE5, ADGRG3, AKNA, ALOX5, ALPL, ANXA11, AOAH, AP5B1, APBB1IP, APOBEC3A, AQP9, ARAP1, ARHGAP25, ARHGAP27, ARHGAP30, ARHGAP4, ARHGAP45,
ARHGAP9, ARHGEF1, ARHGEF18, ARRB2, ATG16L2, BATF2, BCL3, BCL6, BTN3A1, C19orf38, C5AR1, CCDC88B, CCR3, CD300LB, CDC42SE1, CEACAM3, CEBPB, CFP, CHST15, CIMAP1B, CLEC4D, CLEC4E, CLEC7A, COMMD2, CORO1A,
CPPED1, CSF2RB, CSF3R, CSK, CTDSP1, CTSS, CXCR1, CXCR2, CYBC1, CYTH1, CYTH4, DENND3, DHX34, DOK3, DPEP2, DYSF, EFHD2, EHBP1L1, EHD1, ELL, EVI2B, FAM157A, FBRS, FCGR1A, FCGR1BP,
FCGR3A, FCGR3B, FFAR2, FGD3, FGR, FKBP8, FLOT2, FMNL1, FPR1, FPR2, FRAT1, FRAT2, GBP2, GCA, GIMAP8, GLIPR2, GLT1D1, GMIP, GNAI2, GNB2, GPSM3, GRAMD1A, GRK2, GRK6, HCAR2,
HCAR3, HCG27, HCK, HCLS1, HELZ2, HK3, HLA-A, HLA-B, HLA-C, HLA-E, HRH2, ICAM3, IFITM2, IGF2R, IL17RA, IL1R2, IL4R, IL6R, IMPDH1, IRF1, IRF9, ISY1-RAB43, ITGAX, ITGB2, ITM2B,
JAML, KCNQ1, KDM6B, KIAA0040, KLF13, LCP1, LCP2, LFNG, LILRA1, LILRA2, LILRA5, LILRA6, LILRB2, LILRB3, LITAF, LLNLF-173C4.2, LRCH4, LRP10, LRRC25, LRRK2, LYN, MAP3K11, MAP3K3, MARK2, MBOAT7,
MCL1, MED25, MEFV, MGAT1, MMP25, MNDA, MOB3A, MSRB1, MVP, MX2, MXD1, MYD88, MYO1F, MYO9B, N4BP1, NADK, NBEAL2, NCF1, NCF1B, NCF1C, NCF2, NCF4, NFAM1, NFKB2, NIBAN1,
NLRC4, NLRC5, NLRP6, NOD2, OGFR, OR52K3P, OSCAR, P2RY13, PARP10, PBX2, PHC2, PIK3CD, PIK3R5, PILRA, PITPNM1, PLBD1, PLCB2, PLEKHG3, PLEKHO2, PLXNC1, PPM1M, PPP1R18, PREX1, PRKCD, PRKD2,
PROK2, PSTPIP1, PTAFR, PTPRJ, PXN, R3HDM4, RAB43, RARA, RASGRP4, RASSF2, RASSF3, RASSF5, RELT, RGS14, RIPOR2, RNF149, RNF166, RNF19B, RNPEPL1, RP11-206L10.2, RP11-34P13.15, RP4-669L17.8, RPS6KA1, RXRA, S100A8,
S100A9, S1PR4, SAP25, SECTM1, SELL, SELPLG, SEMA4D, SH3BP1, SH3BP2, SH3BP5L, SHFL, SHKBP1, SIAH2, SIGLEC14, SIGLEC5, SIGLEC9, SIPA1, SIRPB1, SIRPB2, SLC11A1, SLC12A9, SLC31A2, SLC45A4, SLC6A6, SMAP2,
SPI1, SSH2, STAT6, STK40, STX11, STXBP2, SUN2, TAP1, TAP2, TCIRG1, TGFB1, THEMIS2, TLR1, TLR2, TLR4, TLR6, TLR8, TMEM127, TMEM154, TNFAIP2, TNFRSF10C, TNFRSF14, TNFRSF1A, TNFRSF1B, TNIP1,
TRANK1, TRAPPC14, TREM1, TRIM25, TXNIP, TYK2, TYMP, TYROBP, UPF1, VASP, VAV1, VNN2, VPS9D1, VSIR, WAS, WDTC1, WIPF1, XPO6, YPEL3, ZBTB7B, ZDHHC18, ZNF467, ZNF710, ZYX
